epoxyqueuosine reductase activity
Escherichia coli K-12, Gene Ontology annotations

Catalysis of the reaction: epoxyqueuosine in tRNA + reductant = queuosine in tRNA + oxidised reductant.

Identifier: GO:0052693
Parent terms: is a oxidoreductase activity, acting on CH or CH2 groups
Aspect: molecular function
Evidence codes: IBA biological aspect of ancestor; IEA electronic annotation; IMP mutant phenotype

Genes annotated directly (1):
- queG (epoxyqueuosine reductase): enables, IMP PMID:21502530; IEA; IBA
